Curated Gene Ontology annotations of one organism
Evidence codes: ISS sequence or structural similarity

mitochondrial inner membrane (cellular component, GO:0005743)
- MT-CYB (Cytochrome b): located in, ISS

Organism: Sorex isodon
